myoblast fate commitment
Homo sapiens, Gene Ontology annotations

The process in which the developmental fate of a cell becomes restricted such that it will develop into a myoblast. A myoblast is a mononucleate cell type that, by fusion with other myoblasts, gives rise to the myotubes that eventually develop into skeletal muscle fibers.

Identifier: GO:0048625
Parent terms: is a cell fate commitment; part of myoblast differentiation
Child terms with annotated genes: myoblast fate determination (1)
Aspect: biological process
Evidence codes: IDA direct assay; IEA electronic annotation; ISS sequence or structural similarity

Genes annotated directly (2):
- TCF7L2 (transcription factor 7 like 2): involved in, IDA PMID:10937998
- EPAS1 (endothelial PAS domain protein 1): involved in, ISS; IEA

Further genes annotated to more specific terms (1):
IFRD1
